# carnitine O-acyltransferase activity

Organism: Danio rerio
Source: Gene Ontology annotations
Aspect: molecular function
Evidence codes: IEA electronic annotation

Catalysis of the transfer of an acyl group to an oxygen atom on the carnitine molecule.

Genes annotated directly (1):
- si:ch211-256m1.8 (si:ch211-256m1.8): enables, IEA

Further genes annotated to more specific terms (5):
cpt1aa cpt1ab cpt1b cpt2 cratb

Identifier: GO:0016406
Parent terms: is a acyltransferase activity, transferring groups other than amino-acyl groups
Child terms with annotated genes: carnitine O-acetyltransferase activity (1); carnitine O-palmitoyltransferase activity (4); carnitine O-octanoyltransferase activity (1)
